Disease: autosomal dominant nonsyndromic deafness 80
Species: Homo sapiens
Database: Alliance of Genome Resources disease annotations
Description: An autosomal dominant nonsyndromic deafness characterized by congenital deafness associated with absent or malformed cochleae and eighth cranial nerves that has material basis in heterozygous mutation in the GREB1L gene on chromosome 18q11.
Identifier: DOID:0070602
Synonyms: autosomal dominant deafness 80; DFNA80; HEARING LOSS, AUTOSOMAL DOMINANT 80
Parent terms: is a autosomal dominant nonsyndromic deafness
Evidence codes: IAGP association of genotype and phenotype

Associated genes (1):
- GREB1L (GREB1 like retinoic acid receptor coactivator): implicated, IAGP
